Organism: Rattus norvegicus
Source: Gene Ontology annotations
Aspect: biological process
Further genes annotated only to more specific terms: 720
Evidence codes: IBA biological aspect of ancestor; IDA direct assay; IEA electronic annotation; IEP expression pattern; IMP mutant phenotype; ISO sequence orthology; ISS sequence or structural similarity; TAS traceable author statement

Genes annotated directly (74):
- Cebpa (CCAAT/enhancer binding protein alpha): involved in, IDA PMID:11672531; IEA
- Six3 (SIX homeobox 3): acts upstream of or within, ISO | involved in, IMP PMID:12493766; ISO
- Smad7 (SMAD family member 7): involved in, IEP PMID:11959632
- Rfc1 (replication factor C subunit 1): involved in, IMP PMID:9826522
- Klf4 (KLF transcription factor 4): acts upstream of or within, ISO | involved in, IMP PMID:19531492; ISS; IEA; ISO
- Pgr (progesterone receptor): involved in, IEP PMID:12457039
- Nfib (nuclear factor I/B): involved in, TAS PMID:10521600
- Hes3 (hes family bHLH transcription factor 3): involved in, IDA PMID:1340473
- Zfp111 (zinc finger protein 111): involved in, IDA PMID:7595478
- Rasd1 (ras related dexamethasone induced 1): involved in, IMP PMID:18922798
- Sox9 (SRY-box transcription factor 9): acts upstream of or within, ISO | involved in, ISS; IEA; ISO
- Ar (androgen receptor): involved in, IDA PMID:10385402
- Akirin2 (akirin 2): involved in, IDA PMID:18460465
- Sumo1 (small ubiquitin-like modifier 1): acts upstream of, ISO | involved in, ISO
- Foxp1 (forkhead box P1): acts upstream of or within, ISO | involved in, ISS; IEA; ISO
- Trim66 (tripartite motif-containing 66): acts upstream of or within, ISO | involved in, IBA
- Hes2 (hes family bHLH transcription factor 2): involved in, IDA PMID:8354270
- Mup4l1 (major urinary protein 4 like 1): involved in, ISS
- Id3 (inhibitor of DNA binding 3): involved in, IEA; ISS; ISO
- Rpl11 (ribosomal protein L11): involved in, IDA PMID:16280383
- Trim28 (tripartite motif-containing 28): acts upstream of or within, ISO | involved in, IBA; IEA; ISO
- Pou3f1 (POU class 3 homeobox 1): involved in, IDA PMID:1975954
- Rest (RE1-silencing transcription factor): acts upstream of or within, ISO | involved in, IMP PMID:11516394; IDA PMID:17130167; IDA PMID:19342457; IBA; 1 more
- Ctbp2 (C-terminal binding protein 2): acts upstream of or within, ISO | involved in, ISS; IEA; ISO
- Chd8 (chromodomain helicase DNA binding protein 8): involved in, IDA PMID:10921920; IDA PMID:11744694; IBA; IEA; 1 more
- Trim24 (tripartite motif-containing 24): acts upstream of or within, ISO | involved in, IBA
- Nr0b2 (nuclear receptor subfamily 0, group B, member 2): involved in, IMP PMID:15860571; ISS; IEA; ISO
- Per2 (period circadian regulator 2): involved in, IDA PMID:12397359; ISS; ISO
- Ankrd1 (ankyrin repeat domain 1): involved in, TAS PMID:15826945
- Hdac7 (histone deacetylase 7): acts upstream of or within, ISO | involved in, TAS PMID:12711221
- Hr (HR, lysine demethylase and nuclear receptor corepressor): acts upstream of or within, ISO | involved in, IDA PMID:11641275
- Strn3 (striatin 3): involved in, IMP PMID:18434427; ISO
- Pdx1 (pancreatic and duodenal homeobox 1): involved in, IMP PMID:17641871
- Id1 (inhibitor of DNA binding 1): involved in, IEA; ISS; ISO
- Sirt1 (sirtuin 1): acts upstream of or within, ISO | involved in, IBA; ISO
- Sox10 (SRY-box transcription factor 10): involved in, IDA PMID:16582099
- Tbx3 (T-box transcription factor 3): acts upstream of or within, ISO | involved in, ISS; IEA; ISO
- Bend5 (BEN domain containing 5): involved in, IEA; IBA; ISO
- Pdcd4 (programmed cell death 4): involved in, IEA; ISS; ISO
- Dusp5 (dual specificity phosphatase 5): involved in, IDA PMID:9699150
- Ncor1 (nuclear receptor co-repressor 1): acts upstream of or within, ISO | involved in, IMP PMID:9139820; ISS; ISO
- Smarca4 (SWI/SNF related BAF chromatin remodeling complex subunit ATPase 4): involved in, IMP PMID:12192000; ISO
- Mecp2 (methyl CpG binding protein 2): acts upstream of or within, ISO | involved in, IDA PMID:9038338; IEA; ISO
- Zfp382 (zinc finger protein 382): involved in, IMP PMID:9835615
- Hes5 (hes family bHLH transcription factor 5): involved in, IDA PMID:1400497; ISO
- Mdm2 (MDM2 proto-oncogene): involved in, IDA PMID:19103650; IEA; ISO
- Hes1 (hes family bHLH transcription factor 1): involved in, IDA PMID:22302822; IDA PMID:8649374; IEA; ISO
- Smarce1 (SWI/SNF related BAF chromatin remodeling complex subunit E1): involved in, IMP PMID:12192000; IBA; ISO
- Khdrbs1 (KH RNA binding domain containing, signal transduction associated 1): involved in, ISS
- Ywhab (tyrosine 3-monooxygenase/tryptophan 5-monooxygenase activation protein, beta): involved in, IMP PMID:18460465
- Runx1t1 (RUNX1 partner transcriptional co-repressor 1): involved in, IEA; IBA; ISO
- Hsf4 (heat shock transcription factor 4): involved in, IMP PMID:17196161
- Tp53 (tumor protein p53): involved in, IDA PMID:8389468; ISO
- Rcor2 (REST corepressor 2): acts upstream of or within, ISO | involved in, IMP PMID:11516394; IBA; IEA
- Cited1 (Cbp/p300 interacting transactivator with ED-rich tail 1): involved in, IDA PMID:15843474; ISO
- Smarcc2 (SWI/SNF related BAF chromatin remodeling complex subunit C2): involved in, IMP PMID:12192000; ISO
- Sumo2 (small ubiquitin-like modifier 2): involved in, IMP PMID:19850744
- Nfic (nuclear factor I/C): involved in, IDA PMID:18602130
- Kat6a (lysine acetyltransferase 6A): acts upstream of or within, ISO | involved in, ISS; IEA; ISO
- Cbfa2t3 (CBFA2/RUNX1 partner transcriptional co-repressor 3): involved in, IEA; IBA; ISO
- Hdac2 (histone deacetylase 2): involved in, IMP PMID:11516394; ISO
- Zbtb7a (zinc finger and BTB domain containing 7A): involved in, ISS; ISO; ISS PMID:15337766
- Zfp423 (zinc finger protein 423): acts upstream of or within, ISO | involved in, IDA PMID:9151733; IBA; IEA; ISO
- Pax4 (paired box 4): involved in, IDA PMID:10601637; IEA
- Ring1 (ring finger protein 1): acts upstream of or within, ISO | involved in, IBA; IEA; ISO
- Spi1 (Spi-1 proto-oncogene): involved in, IDA PMID:10867017; IEA; ISO
- Cirsr (corepressor of RBPJ and splicing regulator): acts upstream of or within, ISO | involved in, IBA; IEA; ISO
- Hdac1 (histone deacetylase 1): acts upstream of or within, ISO | involved in, IDA PMID:18271930; ISS; ISO
- Rorb (RAR-related orphan receptor B): involved in, IDA PMID:9729429
- Uba3 (ubiquitin-like modifier activating enzyme 3): involved in, IDA PMID:11818503
- Lhx9 (LIM homeobox 9): involved in, ISS
- Hhex (hematopoietically expressed homeobox): involved in, IDA PMID:10085234; IEA; ISO
- Ddx20 (DEAD-box helicase 20): involved in, IDA PMID:11145740
- Foxe1 (forkhead box E1): involved in, IDA PMID:9214635

Genes annotated directly: involved in, ISO (137):
- Ahrr (aryl-hydrocarbon receptor repressor)
- Arid4a (AT-rich interaction domain 4A)
- Atp8b1 (ATPase phospholipid transporting 8B1)
- Bcl3 (BCL3, transcription coactivator)
- Bcor (BCL6 co-repressor)
- Bmp2 (bone morphogenetic protein 2)
- Bmp4 (bone morphogenetic protein 4)
- Brca1 (BRCA1, DNA repair associated)
- Cby1 (chibby 1, beta catenin antagonist)
- Ccdc85b (coiled-coil domain containing 85B)
- Cdk5 (cyclin-dependent kinase 5)
- Cdk5r1 (cyclin-dependent kinase 5 regulatory subunit 1)
- Cdkn2a (cyclin-dependent kinase inhibitor 2A)
- Cic (capicua transcriptional repressor)
- Cnot7 (CCR4-NOT transcription complex, subunit 7)
- Commd7 (COMM domain containing 7)
- Creb3l1 (cAMP responsive element binding protein 3-like 1)
- Crem (cAMP responsive element modulator)
- Ctcf (CCCTC-binding factor)
- Deaf1 (DEAF1 transcription factor)
- Dkk3 (dickkopf WNT signaling pathway inhibitor 3)
- Eid2b (EP300 interacting inhibitor of differentiation 2B)
- Elf2 (E74 like ETS transcription factor 2)
- Elf3 (E74 like ETS transcription factor 3)
- Eno1 (enolase 1)
- Epc1 (enhancer of polycomb 1)
- Esx1 (ESX homeobox 1)
- Foxg1 (forkhead box G1)
- Foxm1 (forkhead box M1)
- Gata3 (GATA binding protein 3)
- Gata6 (GATA binding protein 6)
- Gatad2a (GATA zinc finger domain containing 2A)
- Gfi1 (growth factor independent 1 transcriptional repressor)
- Glis2 (GLIS family zinc finger 2)
- Gon4l (gon-4 like)
- Grem1 (gremlin 1, DAN family BMP antagonist)
- Hdac10 (histone deacetylase 10)
- Hdac3 (histone deacetylase 3)
- Hexim2 (HEXIM P-TEFb complex subunit 2)
- Hey1 (hes-related family bHLH transcription factor with YRPW motif 1)
- Hmbox1 (homeobox containing 1)
- Hmgb2 (high mobility group box 2)
- Hmgb2l1 (high mobility group box 2-like 1)
- Hmgb2l2 (high mobility group box 2 like 2)
- Hoxa7 (homeobox A7)
- Ifng (interferon gamma)
- Ifnl1 (interferon, lambda 1)
- Il4 (interleukin 4)
- Ilf3 (interleukin enhancer binding factor 3)
- Irak1 (interleukin-1 receptor-associated kinase 1)
- Jun (Jun proto-oncogene, AP-1 transcription factor subunit)
- Kat5 (lysine acetyltransferase 5)
- Kat8 (lysine acetyltransferase 8)
- Kdm4a (lysine demethylase 4A)
- Kdm5c (lysine demethylase 5C)
- Kmt5a (lysine methyltransferase 5A)
- Lancl2 (LanC like glutathione S-transferase 2)
- Lbh (LBH regulator of WNT signaling pathway)
- Lims1 (LIM zinc finger domain containing 1)
- LOC120095693 (small ubiquitin-related modifier 2-like)
- Loxl3 (lysyl oxidase-like 3)
- Men1 (menin 1)
- Mlxipl (MLX interacting protein-like)
- Ndufa13 (NADH:ubiquinone oxidoreductase subunit A13)
- Nkx3-1 (NK3 homeobox 1)
- Nmnat1 (nicotinamide nucleotide adenylyltransferase 1)
- Nr2c1 (nuclear receptor subfamily 2, group C, member 1)
- Nr3c1 (nuclear receptor subfamily 3, group C, member 1)
- Parp1 (poly (ADP-ribose) polymerase 1)
- Pax2 (paired box 2)
- Pax9 (paired box 9)
- Pbxip1 (PBX homeobox interacting protein 1)
- Pdgfb (platelet derived growth factor subunit B)
- Phb1 (prohibitin 1)
- Pramex1 (PRAME like, X-linked 1)
- Prdm11 (PR/SET domain 11)
- Prdm5 (PR/SET domain 5)
- Prickle1 (prickle planar cell polarity protein 1)
- Prmt2 (protein arginine methyltransferase 2)
- Ptch1 (patched 1)
- Ptprk (protein tyrosine phosphatase, receptor type, K)
- Qars1 (glutaminyl-tRNA synthetase 1)
- Rela (RELA proto-oncogene, NF-kB subunit)
- Riox1 (ribosomal oxygenase 1)
- Rrp8 (ribosomal RNA processing 8)
- Runx1 (RUNX family transcription factor 1)
- Runx2 (RUNX family transcription factor 2)
- Sall2 (spalt-like transcription factor 2)
- Scx (scleraxis bHLH transcription factor)
- Set (Set nuclear proto-oncogene)
- Setsip (SET like protein)
- Sfpq (splicing factor proline and glutamine rich)
- Sfrp1 (secreted frizzled-related protein 1)
- Shc1 (SHC adaptor protein 1)
- Sirt2 (sirtuin 2)
- Six4 (SIX homeobox 4)
- Smad2 (SMAD family member 2)
- Smo (smoothened, frizzled class receptor)
- Smtnl1 (smoothelin-like 1)
- Sox13 (SRY-box transcription factor 13)
- Sp100 (SP100 nuclear body protein)
- Tfap2a (transcription factor AP-2 alpha)
- Tfap2b (transcription factor AP-2 beta)
- Tfdp2 (transcription factor Dp-2)
- Thap7 (THAP domain containing 7)
- Tle1 (TLE family member 1, transcriptional corepressor)
- Tle2 (TLE family member 2, transcriptional corepressor)
- Traf6 (TNF receptor associated factor 6)
- Twist1 (twist family bHLH transcription factor 1)
- Ube2i (ubiquitin-conjugating enzyme E2I)
- Uimc1 (ubiquitin interaction motif containing 1)
- Vgll4 (vestigial-like family member 4)
- Wnt4 (Wnt family member 4)
- Wnt5a (Wnt family member 5A)
- Wwp2 (WW domain containing E3 ubiquitin protein ligase 2)
- Xcl1 (X-C motif chemokine ligand 1)
- Xrcc5 (X-ray repair cross complementing 5)
- Yaf2 (YY1 associated factor 2)
- Zbed6 (zinc finger, BED-type containing 6)
- Zbtb20 (zinc finger and BTB domain containing 20)
- Zbtb33 (zinc finger and BTB domain containing 33)
- Zbtb4 (zinc finger and BTB domain containing 4)
- Zfp12 (zinc finger protein 12)
- Zfp148 (zinc finger protein 148)
- Zfp217 (zinc finger protein 217)
- Zfp219 (zinc finger protein 219)
- Zfp24 (zinc finger protein 24)
- Zfp281 (zinc finger protein 281)
- Zfp397 (zinc finger protein 397)
- Zfp541 (zinc finger protein 541)
- Zfp568 (zinc finger protein 568)
- Zfp746 (zinc finger protein 746)
- Zfp84 (zinc finger protein 84)
- Zfp90 (zinc finger protein 90)
- Zic2 (Zic family zinc finger 2)
- Zkscan3 (zinc finger with KRAB and SCAN domains 3)
- Zmym2 (zinc finger MYM-type containing 2)

Genes annotated directly: involved in, IEA (95):
- Agbl4 (AGBL carboxypeptidase 4)
- Ark2n (arkadia (RNF111) N-terminal like PKA signaling regulator 2N)
- Asah1 (N-acylsphingosine amidohydrolase 1)
- Bend6 (BEN domain containing 6)
- Bptf (bromodomain PHD finger transcription factor)
- Casp8ap2 (caspase 8 associated protein 2)
- Ccar1 (cell division cycle and apoptosis regulator 1)
- Cdyl (chromodomain Y-like)
- Cys1 (cystin 1)
- Ddx54 (DEAD-box helicase 54)
- Dhrs7b (dehydrogenase/reductase 7B)
- Dmap1 (DNA methyltransferase 1-associated protein 1)
- Ehmt2 (euchromatic histone lysine methyltransferase 2)
- Elk4 (ETS transcription factor ELK4)
- ENSRNOG00000063631
- Fn3krp (fructosamine-3-kinase-related protein)
- Hsbp1 (heat shock factor binding protein 1)
- Hsbp1l1 (heat shock factor binding protein 1-like 1)
- Hsf5 (heat shock transcription factor 5)
- LOC100909936 (putative PRAME family member 24-like)
- LOC120093070 (PHD finger protein 11-like)
- LOC120093163 (PHD finger protein 11-like)
- LOC120096510 (oogenesin-1-like)
- LOC120096511 (PRAME family member 8-like)
- LOC120103107 (PRAME family member 12-like)
- LOC134478825 (zinc finger protein 60)
- LOC134478973 (chromobox protein homolog 3-like)
- LOC134481896 (PRAME family member 20-like)
- LOC134481897 (PRAME family member 8-like)
- LOC134484061 (uncharacterized LOC134484061)
- LOC134485873 (zinc finger protein 728-like)
- Nab1 (Ngfi-A binding protein 1)
- Nab2 (Ngfi-A binding protein 2)
- Nelfb (negative elongation factor complex member B)
- Nelfcd (negative elongation factor complex member C/D)
- Npat (nuclear protein, co-activator of histone transcription)
- Nsd1 (nuclear receptor binding SET domain protein 1)
- Nsd2 (nuclear receptor binding SET domain protein 2)
- Oog1 (oogenesin 1)
- Oog3 (oogenesin 3)
- Oog3l1 (oogenesin 3 like 1)
- Parp14 (poly (ADP-ribose) polymerase family, member 14)
- Pias2 (protein inhibitor of activated STAT, 2)
- Pphln1 (periphilin 1)
- Pphln1-ps1 (periphilin 1, pseudogene 1)
- Pramef12 (PRAME family member 12)
- Pramef17 (PRAME family member 17)
- Pramef20 (PRAME family member 20)
- Pramef20l1 (PRAME family member 20 like 1)
- Pramef25 (PRAME family member 25)
- Pramef27 (PRAME family member 27)
- Pramef5 (PRAME family member 5)
- Pramef8 (PRAME family member 8)
- Pramef8l1 (PRAME family member 8 like 1)
- Pramef8l2 (PRAME family member 8 like 2)
- Pramef8l3 (PRAME family member 8 like 3)
- Pramel36 (PRAME like 36)
- Pramel36l1 (PRAME like 36 like 1)
- Pramel38 (PRAME like 38)
- Pramel38l1 (PRAME like 38 like 1)
- Pramel38l2 (PRAME like 38 like 2)
- Pramel53 (PRAME like 53)
- Pramel53l1 (PRAMEL 53 like 1)
- Pramel6 (preferentially expressed antigen in melanoma-like 6)
- Pramel7 (preferentially expressed antigen in melanoma-like 7)
- Rbbp8 (RB binding protein 8, endonuclease)
- Rcor3 (REST corepressor 3)
- Rere (arginine-glutamic acid dipeptide repeats)
- Riox2 (ribosomal oxygenase 2)
- Ruvbl2 (RuvB-like AAA ATPase 2)
- Samd1 (sterile alpha motif domain containing 1)
- Scai (suppressor of cancer cell invasion)
- Setdb1 (SET domain bifurcated histone lysine methyltransferase 1)
- Setdb2 (SET domain bifurcated histone lysine methyltransferase 2)
- Setmar (SET and mariner transposase domain methyltransferase)
- Tle3 (TLE family member 3, transcriptional corepressor)
- Tle7 (TLE family member 7)
- Tob1 (transducer of ErbB-2.1)
- Zbtb32 (zinc finger and BTB domain containing 32)
- Zc3h4 (zinc finger CCCH-type containing 4)
- Zc3h6 (zinc finger CCCH type containing 6)
- Zfp133 (zinc finger protein 133)
- Zfp418 (zinc finger protein 418)
- Zfp455l1 (zinc finger protein 455 like 1)
- Zfp458 (zinc finger protein 458)
- Zfp59 (zinc finger protein 59)
- Zfp712 (zinc finger protein 712)
- Zfp729 (zinc finger protein 729)
- Zfp74 (zinc finger protein 74)
- Zfp808l2 (zinc finger protein 808 like 2)
- Zfp950l16 (zinc finger protein 950 like 16)
- Zmynd11 (zinc finger, MYND-type containing 11)
- Zmynd8 (zinc finger, MYND-type containing 8)
- Znf431l2 (zinc finger protein 431 like 2)
- Znf780b (zinc finger protein 780B)

Genes annotated directly: involved in, IEA; ISO (101):
- Ascl1 (achaete-scute family bHLH transcription factor 1)
- Atf7ip (activating transcription factor 7 interacting protein)
- Atoh8 (atonal bHLH transcription factor 8)
- Bcl6 (BCL6, transcription repressor)
- Bmp7 (bone morphogenetic protein 7)
- Brd7 (bromodomain containing 7)
- Btaf1 (B-TFIID TATA-box binding protein associated factor 1)
- Calca (calcitonin-related polypeptide alpha)
- Calr (calreticulin)
- Cbx4 (chromobox 4)
- Ccar2 (cell cycle and apoptosis regulator 2)
- Cd38 (CD38 molecule)
- Cenpf (centromere protein F)
- Cipc (CLOCK-interacting pacemaker)
- Crebzf (CREB/ATF bZIP transcription factor)
- Csf2 (colony stimulating factor 2)
- Dach1 (dachshund family transcription factor 1)
- Dmbx1 (diencephalon/mesencephalon homeobox 1)
- Ehmt1 (euchromatic histone lysine methyltransferase 1)
- Ern2 (endoplasmic reticulum to nucleus signaling 2)
- Ezh2 (enhancer of zeste 2 polycomb repressive complex 2 subunit)
- Ferd3l (Fer3-like bHLH transcription factor)
- Flcn (folliculin)
- Foxk1 (forkhead box K1)
- Foxk2 (forkhead box K2)
- Foxn3 (forkhead box N3)
- Hey2 (hes-related family bHLH transcription factor with YRPW motif 2)
- Heyl (hes-related family bHLH transcription factor with YRPW motif-like)
- Hinfp (histone H4 transcription factor)
- Id2 (inhibitor of DNA binding 2)
- Id4 (inhibitor of DNA binding 4)
- Ing4 (inhibitor of growth family, member 4)
- Inpp5k (inositol polyphosphate-5-phosphatase K)
- Kat6b (lysine acetyltransferase 6B)
- Kdm5b (lysine demethylase 5B)
- Klf11 (KLF transcription factor 11)
- L3mbtl3 (L3MBTL histone methyl-lysine binding protein 3)
- Ldb1 (LIM domain binding 1)
- Maged1 (MAGE family member D1)
- Magel2 (MAGE family member L2)
- Mecom (MDS1 and EVI1 complex locus)
- Mesp1 (mesoderm posterior bHLH transcription factor 1)
- Mlx (MAX dimerization protein MLX)
- Mta2 (metastasis associated 1 family, member 2)
- Mta3 (metastasis associated 1 family, member 3)
- Myb (MYB proto-oncogene, transcription factor)
- Niban2 (niban apoptosis regulator 2)
- Nkrf (NFKB repressing factor)
- Notch1 (notch receptor 1)
- Npas1 (neuronal PAS domain protein 1)
- Nr1h2 (nuclear receptor subfamily 1, group H, member 2)
- Pcgf6 (polycomb group ring finger 6)
- Pex14 (peroxisomal biogenesis factor 14)
- Pfdn5 (prefoldin subunit 5)
- Phf12 (PHD finger protein 12)
- Pias4 (protein inhibitor of activated STAT, 4)
- Pitx1 (paired-like homeodomain 1)
- Pml (PML nuclear body scaffold)
- Prdm16 (PR/SET domain 16)
- Prmt6 (protein arginine methyltransferase 6)
- Prox1 (prospero homeobox 1)
- Relb (RELB proto-oncogene, NF-kB subunit)
- Rfx3 (regulatory factor X3)
- Rps6ka5 (ribosomal protein S6 kinase A5)
- Rsf1 (remodeling and spacing factor 1)
- Sall1 (spalt-like transcription factor 1)
- Sfrp2 (secreted frizzled-related protein 2)
- Sin3a (SIN3 transcription regulator family member A)
- Sin3b (SIN3 transcription regulator family member B)
- Sirt6 (sirtuin 6)
- Six5 (SIX homeobox 5)
- Smad4 (SMAD family member 4)
- Smarca2 (SWI/SNF related BAF chromatin remodeling complex subunit ATPase 2)
- Snai1 (snail family transcriptional repressor 1)
- Snx6 (sorting nexin 6)
- Sox7 (SRY-box transcription factor 7)
- Sp3 (Sp3 transcription factor)
- Spindoc (spindlin interactor and repressor of chromatin binding)
- Suv39h1 (SUV39H1 histone lysine methyltransferase)
- Suv39h2 (SUV39H2 histone lysine methyltransferase)
- Taf7 (TATA-box binding protein associated factor 7)
- Tbr1 (T-box brain transcription factor 1)
- Tbx21 (T-box transcription factor 21)
- Tbx22 (T-box transcription factor 22)
- Tcf7l2 (transcription factor 7 like 2)
- Tfap4 (transcription factor AP-4)
- Tmprss6 (transmembrane serine protease 6)
- Tnf (tumor necrosis factor)
- Tp63 (tumor protein p63)
- Trim11 (tripartite motif-containing 11)
- Trim6 (tripartite motif containing 6)
- Wwp1 (WW domain containing E3 ubiquitin protein ligase 1)
- Xrcc6 (X-ray repair cross complementing 6)
- Ywhaq (tyrosine 3-monooxygenase/tryptophan 5-monooxygenase activation protein, theta)
- Zbtb14 (zinc finger and BTB domain containing 14)
- Zc3h8 (zinc finger CCCH type containing 8)
- Zfp706 (zinc finger protein 706)
- Zfp777 (zinc finger protein 777)
- Zfp827 (zinc finger protein 827)
- Zfpm2 (zinc finger protein, multitype 2)
- Zscan10 (zinc finger and SCAN domain containing 10)

Genes annotated directly: acts upstream of or within, ISO (62):
- Atf3 (activating transcription factor 3)
- Bclaf1 (BCL2-associated transcription factor 1)
- Bhlhe22 (basic helix-loop-helix family, member e22)
- C1d (C1D nuclear receptor corepressor)
- Cbx1 (chromobox 1)
- Cebpb (CCAAT/enhancer binding protein beta)
- Cebpd (CCAAT/enhancer binding protein delta)
- Cmtm2a (CKLF-like MARVEL transmembrane domain containing 2A)
- Cops2 (COP9 signalosome subunit 2)
- Cux2 (cut-like homeobox 2)
- Dnajb6 (DnaJ heat shock protein family (Hsp40) member B6)
- Dnmt1 (DNA methyltransferase 1)
- Fabp4 (fatty acid binding protein 4)
- Foxf2 (forkhead box F2)
- Fzd1 (frizzled class receptor 1)
- Hand1 (heart and neural crest derivatives expressed 1)
- Hand2 (heart and neural crest derivatives expressed 2)
- Hdac4 (histone deacetylase 4)
- Hdac5 (histone deacetylase 5)
- Hesx1 (HESX homeobox 1)
- Hexim1 (HEXIM P-TEFb complex subunit 1)
- Igf1r (insulin-like growth factor 1 receptor)
- Ikzf4 (IKAROS family zinc finger 4)
- Irx6 (iroquois homeobox 6)
- Jarid2 (jumonji and AT-rich interaction domain containing 2)
- Map3k10 (mitogen activated protein kinase kinase kinase 10)
- Msx1 (msh homeobox 1)
- Mxd3 (Max dimerization protein 3)
- Mxd4 (Max dimerization protein 4)
- Myf6 (myogenic factor 6)
- Ncoa2 (nuclear receptor coactivator 2)
- Nfkb1 (nuclear factor kappa B subunit 1)
- Nostrin (nitric oxide synthase trafficking)
- Nr1h3 (nuclear receptor subfamily 1, group H, member 3)
- Nr1i2 (nuclear receptor subfamily 1, group I, member 2)
- Nr1i3 (nuclear receptor subfamily 1, group I, member 3)
- Nrg1 (neuregulin 1)
- Ovol2 (ovo-like zinc finger 2)
- Pa2g4 (proliferation-associated 2G4)
- Pias3 (protein inhibitor of activated STAT, 3)
- Pou5f1 (POU class 5 homeobox 1)
- Prdm8 (PR/SET domain 8)
- Psmc5 (proteasome 26S subunit, ATPase 5)
- Pthlh (parathyroid hormone-like hormone)
- Pura (purine rich element binding protein A)
- Purb (purine rich element binding protein B)
- Pwp1 (PWP1 homolog, endonuclein)
- Rab24 (RAB24, member RAS oncogene family)
- Rbbp7 (RB binding protein 7, chromatin remodeling factor)
- Rreb1 (ras responsive element binding protein 1)
- Sim2 (SIM bHLH transcription factor 2)
- Skor1 (SKI family transcriptional corepressor 1)
- Smyd1 (SET and MYND domain containing 1)
- Sox18 (SRY-box transcription factor 18)
- Sox5 (SRY-box transcription factor 5)
- Sox6 (SRY-box transcription factor 6)
- Tbl1x (transducin (beta)-like 1 X-linked)
- Tbl1xr1 (TBL1X/Y related 1)
- Tcf7l1 (transcription factor 7 like 1)
- Thrb (thyroid hormone receptor beta)
- Vdr (vitamin D receptor)
- Zfp488 (zinc finger protein 488)

Genes annotated directly: involved in, IBA (19):
L3mbtl2 Wtip Trerf1 Dnmt3l Phc1 Sfmbt2 Ajuba Samd7 Phc2 Alx1 Dnmt3a Mideas Smyd2 Zfp503 L3mbtl4 Ezh1 Mdfic2 Zfta Zbtb21

Genes annotated directly: involved in, ISS; IBA; ISO (6):
Kctd1 Basp1 Cry2 Kdm8 Cry1 Nkap

Genes annotated directly: involved in, IBA; IEA; ISO (9):
Gmnn, Zfp703, Hmx1, Sbno2, Mdfic, Depdc1, Ciart, Rcor1, Zfp318

Genes annotated directly: acts upstream of or within, ISO | involved in, ISO (19):
Foxl2, Foxp2, Foxp3, Gli3, Hdac9, Hes7, Ikzf1, Lef1, Pou2f1, Pparg, Rbpj, Snw1, Suds3, Tbx20, Thra, Tle4, Tle5, Trps1, Zbtb16

Genes annotated directly: involved in, ISS; ISO (45):
Nkx2-1, Zeb1, Zhx1, Twist2, Ddit3, Irf1, Tceal7, Hmga1, Hnf4a, Per1, Dab2ip, Wt1, Msx2, Pou3f3, Tshz3, Zhx3, Cited2, Atxn1, Phb2, Loxl2, Ahr, Bhlhe41, Foxd1, Zp3, Actrt1,
Zbtb38, Nfil3, Zhx2, Hspa8, Hnrnpl, Hnrnpk, Birc5, Clock, Fblim1, Rbfox2, Atf5, Ctbp1, Zfp438, Klf10, Zbtb18, Bmal1, Nr1d1, Esrrb, Capn3, Timeless

Genes annotated directly: acts upstream of or within, ISO | involved in, IEA; ISO (9):
Cbx5 Daxx Cbfa2t2 Rara Spen Ncor2 Tbx2 Cbx3 Rb1

Genes annotated directly: involved in, ISS; IEA; ISO (23):
- Bap1 (BRCA1 associated deubiquitinase 1)
- Brms1 (BRMS1, transcriptional repressor and anoikis regulator)
- Cryab (crystallin, alpha B)
- E2f1 (E2F transcription factor 1)
- Ereg (epiregulin)
- Gas6 (growth arrest specific 6)
- Gclc (glutamate-cysteine ligase, catalytic subunit)
- Gzf1 (GDNF-inducible zinc finger protein 1)
- Hmga2 (high mobility group AT-hook 2)
- Lhx1 (LIM homeobox 1)
- Nacc1 (nucleus accumbens associated 1)
- Nacc2 (NACC family member 2)
- Nkx6-2 (NK6 homeobox 2)
- Nono (non-POU domain containing, octamer-binding)
- Nr1d2 (nuclear receptor subfamily 1, group D, member 2)
- Plcb1 (phospholipase C beta 1)
- Ppm1f (protein phosphatase, Mg2+/Mn2+ dependent, 1F)
- Pspc1 (paraspeckle component 1)
- Tgfb1 (transforming growth factor, beta 1)
- Tnp1 (transition protein 1)
- Trib3 (tribbles pseudokinase 3)
- Zfp174 (zinc finger protein 174)
- Zgpat (zinc finger CCCH-type and G-patch domain containing)

Genes annotated directly: involved in, IBA; ISO (5):
- Bahd1 (bromo adjacent homology domain containing 1)
- Eid1 (EP300 interacting inhibitor of differentiation 1)
- L3mbtl1 (L3MBTL histone methyl-lysine binding protein 1)
- Mdm4 (MDM4 regulator of p53)
- Pasd1 (PAS domain containing repressor 1)

Genes annotated directly: acts upstream of or within, ISO | involved in, IEA (6):
Ciita, Elk3, Hivep1, Nsd3, Prdm6, Zmynd15

Genes annotated directly: acts upstream of or within, ISO | involved in, ISS; ISO (5):
Bhlhe40 Ctnnb1 Mybbp1a Nr0b1 Sox8

Genes annotated directly: involved in, ISS; IBA; IEA; ISO (4):
Limd1, Zfp639, Mterf3, Sfmbt1

Shown not to apply (2):
- Rbm15 (RNA binding motif protein 15)
- Rbm15b (RNA binding motif protein 15B): involved in, ISO

GO term: negative regulation of DNA-templated transcription
Any process that stops, prevents, or reduces the frequency, rate or extent of cellular DNA-templated transcription.
Identifier: GO:0045892
Synonyms: down regulation of transcription, DNA-dependent; down-regulation of transcription, DNA-dependent; downregulation of transcription, DNA-dependent; negative regulation of cellular transcription, DNA-dependent; negative regulation of transcription, DNA-dependent; negative regulation of transcription, DNA-templated
Parent terms: is a regulation of DNA-templated transcription; is a negative regulation of RNA biosynthetic process
Regulates: negatively regulates DNA-templated transcription
Child terms with annotated genes: negative regulation of transcription by RNA polymerase II (1001); negative regulation of transcription by RNA polymerase I (9); negative regulation of transcription by RNA polymerase III (5); negative regulation of DNA-templated transcription, elongation (26); negative regulation of termination of DNA-templated transcription (3); negative regulation of lncRNA transcription (2); negative regulation of miRNA transcription (32); negative regulation of DNA-templated transcription initiation (9)
